Organism: Gallus gallus
Source: miEAA, miRBase Seed family mature

microRNAs (1):
gga-miR-1560-5p

microRNA set: CGGCGCG
